hereditary angioedema 3
Mus musculus, Alliance of Genome Resources disease annotations

A hereditary angioedema that is characterized clinically by recurrent skin swelling, abdominal pain attacks, and potentially life-threatening upper airway obstruction and that has material basis in heterozygous mutation in the gene encoding coagulation factor XII (F12) on chromosome 5q35.3.

Identifier: DOID:0080940
Synonyms: estrogen related HAE; estrogen sensitive HAE; Estrogen Sensitive Hereditary Angioedema; HAE3; HAE III; HAE with normal C1 inhibitor concentration and function
Parent terms: is a hereditary angioedema
Evidence codes: IEA electronic annotation

Associated genes (1):
- F12 (coagulation factor XII (Hageman factor)): implicated via orthology, IEA based on F12 (Hsa)
